# Polydendrocyte, Brain

Organism: Mus musculus
Source: CellMarker 2.0
Tissue: Brain
Condition: normal

Marker genes (5):
- Gpr17med: experiment (PMID 31411560)
- Olig1 (oligodendrocyte transcription factor 1): experiment (PMID 31411560)
- Pdgfra (platelet derived growth factor receptor, alpha polypeptide): experiment (PMID 31411560)
- C1ql1 (complement component 1, q subcomponent-like 1): experiment (PMID 31411560)
- Cspg5 (chondroitin sulfate proteoglycan 5): experiment (PMID 31411560)

Papers: Molecular and anatomical organization of the dorsal raphe nucleus. eLife 2019 (PMID 31411560)
